gamma-aminobutyric acid reuptake
Bos taurus, Gene Ontology annotations

The uptake of gamma-aminobutyric acid (GABA, 4-aminobutyrate) by neurons or glial cells. This process leads to inactivation and recycling of neurotransmitters.

Identifier: GO:0051936
Synonyms: GABA reuptake; gamma-aminobutyric acid uptake involved in synaptic transmission
Parent terms: is a gamma-aminobutyric acid transport; is a amino acid neurotransmitter reuptake
Aspect: biological process
Evidence codes: IEA electronic annotation

Genes annotated directly (1):
- SLC6A1 (solute carrier family 6 member 1): involved in, IEA
